Organism: Mus musculus
Source: miEAA, miRTarBase mature

microRNAs (5):
- mmu-miR-1192
- mmu-miR-3065-5p
- mmu-miR-324-3p
- mmu-miR-495-3p
- mmu-miR-703

microRNA set: Zfp106
